# Muscle cell:Embryoid Body

Organism: Homo sapiens
Source: Enrichr library CellMarker Augmented 2021
Set type: marker genes of a cell type
Resource: http://biocc.hrbmu.edu.cn/CellMarker/

Genes (101):
- ACTA1 (actin alpha 1, skeletal muscle)
- ACTC1 (actin alpha cardiac muscle 1)
- ACTN2 (actinin alpha 2)
- ADAMTS9 (ADAM metallopeptidase with thrombospondin type 1 motif 9)
- ADCY5 (adenylate cyclase 5)
- ADGRL2 (adhesion G protein-coupled receptor L2)
- ANGPTL2 (angiopoietin like 2)
- ANK2 (ankyrin 2)
- APLNR (apelin receptor)
- ATP1A2 (ATPase Na+/K+ transporting subunit alpha 2)
- CACNA2D1 (calcium voltage-gated channel auxiliary subunit alpha2delta 1)
- CASQ2 (calsequestrin 2)
- CCDC3 (coiled-coil domain containing 3)
- CNN1 (calponin 1)
- CNTFR (ciliary neurotrophic factor receptor)
- COL14A1 (collagen type XIV alpha 1 chain)
- COL1A2 (collagen type I alpha 2 chain)
- COL21A1 (collagen type XXI alpha 1 chain)
- COL3A1 (collagen type III alpha 1 chain)
- COL4A1 (collagen type IV alpha 1 chain)
- COL4A2 (collagen type IV alpha 2 chain)
- CRYAB (crystallin alpha B)
- CTNNA3 (catenin alpha 3)
- CXCL12 (C-X-C motif chemokine ligand 12)
- DES (desmin)
- DUSP26 (dual specificity phosphatase 26)
- EDNRA (endothelin receptor type A)
- EFS (embryonal Fyn-associated substrate)
- FAM13C (family with sequence similarity 13 member C)
- FBXL7 (F-box and leucine rich repeat protein 7)
- FIBIN (fin bud initiation factor homolog)
- FLNC (filamin C)
- FNDC5 (fibronectin type III domain containing 5)
- FREM1 (FRAS1 related extracellular matrix 1)
- FRZB (frizzled related protein)
- GJA1 (gap junction protein alpha 1)
- GJA5 (gap junction protein alpha 5)
- GPRC5B (G protein-coupled receptor class C group 5 member B)
- HAND1 (heart and neural crest derivatives expressed 1)
- HAND2 (heart and neural crest derivatives expressed 2)
- HEPH (hephaestin)
- HRC (histidine rich calcium binding protein)
- HSPB2 (heat shock protein family B (small) member 2)
- HSPB7 (heat shock protein family B (small) member 7)
- HSPB8 (heat shock protein family B (small) member 8)
- IGDCC4 (immunoglobulin superfamily DCC subclass member 4)
- IGF2 (insulin like growth factor 2)
- IGFBP5 (insulin like growth factor binding protein 5)
- ISLR (immunoglobulin superfamily containing leucine rich repeat)
- KCNJ8 (potassium inwardly rectifying channel subfamily J member 8)
- KCNT2 (potassium sodium-activated channel subfamily T member 2)
- KDR (kinase insert domain receptor)
- LDB2 (LIM domain binding 2)
- LMOD1 (leiomodin 1)
- LRCH2 (leucine rich repeats and calponin homology domain containing 2)
- MAGEL2 (MAGE family member L2)
- MAPK4 (mitogen-activated protein kinase 4)
- MYH6 (myosin heavy chain 6)
- MYH7 (myosin heavy chain 7)
- MYL3 (myosin light chain 3)
- MYL7 (myosin light chain 7)
- MYOCD (myocardin)
- MYOZ2 (myozenin 2)
- NES (nestin)
- NMRK2 (nicotinamide riboside kinase 2)
- PCDH18 (protocadherin 18)
- PDGFRA (platelet derived growth factor receptor alpha)
- PDLIM3 (PDZ and LIM domain 3)
- PDZRN3 (PDZ domain containing ring finger 3)
- PKDCC (protein kinase domain containing, cytoplasmic)
- PRKG1 (protein kinase cGMP-dependent 1)
- PTH1R (parathyroid hormone 1 receptor)
- PTN (pleiotrophin)
- PTPRD (protein tyrosine phosphatase receptor type D)
- RAMP2 (receptor activity modifying protein 2)
- RASL12 (RAS like family 12)
- RBFOX1 (RNA binding fox-1 homolog 1)
- RCAN2 (regulator of calcineurin 2)
- RGS5 (regulator of G protein signaling 5)
- RUNX1T1 (RUNX1 partner transcriptional co-repressor 1)
- RXRG (retinoid X receptor gamma)
- SEMA5B (semaphorin 5B)
- SEMA6D (semaphorin 6D)
- SFRP1 (secreted frizzled related protein 1)
- SLIT2 (slit guidance ligand 2)
- SMPX (small muscle protein X-linked)
- SMTNL2 (smoothelin like 2)
- SMYD1 (SET and MYND domain containing 1)
- SORBS1 (sorbin and SH3 domain containing 1)
- SPSB4 (splA/ryanodine receptor domain and SOCS box containing 4)
- ST8SIA2 (ST8 alpha-N-acetyl-neuraminide alpha-2,8-sialyltransferase 2)
- SYNDIG1 (synapse differentiation inducing 1)
- TCEAL7 (transcription elongation factor A like 7)
- TEK (TEK receptor tyrosine kinase)
- THY1 (Thy-1 cell surface antigen)
- TMEM100 (transmembrane protein 100)
- TMEM47 (transmembrane protein 47)
- TPM1 (tropomyosin 1)
- TRDN (triadin)
- TRIL (TLR4 interactor with leucine rich repeats)
- ZNF423 (zinc finger protein 423)
